Organism: Homo sapiens
Source: Probes & Drugs

Targets (36):
- ABAT (4-aminobutyrate aminotransferase): inhibitor
- ADRA1A (adrenoceptor alpha 1A): cellular pActivity 4.94
- ADRA2A (adrenoceptor alpha 2A): biochemical pActivity 4.59
- ALDH1A1 (aldehyde dehydrogenase 1 family member A1): biochemical pActivity 4.55
- AOC3 (amine oxidase copper containing 3): inhibitor; biochemical pActivity 7.7; cellular pActivity 7.7
- BLM (BLM RecQ like helicase): biochemical pActivity 7.7
- CYP1A2 (cytochrome P450 family 1 subfamily A member 2): biochemical pActivity 5.75
- CYP2C19 (cytochrome P450 family 2 subfamily C member 19): biochemical pActivity 6.3; cellular pActivity 6.1
- CYP2C8 (cytochrome P450 family 2 subfamily C member 8): inhibitor; biochemical pActivity 5.14
- CYP2C9 (cytochrome P450 family 2 subfamily C member 9): biochemical pActivity 5.9; cellular pActivity 5.4
- CYP2D6 (cytochrome P450 family 2 subfamily D member 6 (gene/pseudogene)): biochemical pActivity 5.4; cellular pActivity 6.0
- CYP3A4 (cytochrome P450 family 3 subfamily A member 4): biochemical pActivity 5.2; cellular pActivity 5.7
- GAA (alpha glucosidase): biochemical pActivity 4.45
- GAD2 (glutamate decarboxylase 2): inhibitor
- GFER (growth factor, augmenter of liver regeneration): biochemical pActivity 5.12
- GPT (glutamic--pyruvic transaminase): inhibitor
- GPT2 (glutamic--pyruvic transaminase 2): inhibitor
- HTR1A (5-hydroxytryptamine receptor 1A): biochemical pActivity 5.95
- IDO1 (indoleamine 2,3-dioxygenase 1): biochemical pActivity 4.85
- KDM1A (lysine demethylase 1A): biochemical pActivity 4.98
- KDM4E (lysine demethylase 4E): biochemical pActivity 4.65
- LMNA (lamin A/C): biochemical pActivity 5.78
- MAOA (monoamine oxidase A): inhibitor, antagonist; biochemical pActivity 7.33; cellular pActivity 6.84
- MAOB (monoamine oxidase B): inhibitor, antagonist; biochemical pActivity 7.82; cellular pActivity 4.66
- MAPT (microtubule associated protein tau): biochemical pActivity 4.8
- NFKB1 (nuclear factor kappa B subunit 1): biochemical pActivity 8.0
- NPC1 (NPC intracellular cholesterol transporter 1): biochemical pActivity 4.99
- PMP22 (peripheral myelin protein 22): biochemical pActivity 4.02
- PTGS1 (prostaglandin-endoperoxide synthase 1): biochemical pActivity 6.18
- RAB9A (RAB9A, member RAS oncogene family): biochemical pActivity 4.85
- RORC (RAR related orphan receptor C): biochemical pActivity 6.45
- SLC6A2 (solute carrier family 6 member 2): inhibitor; biochemical pActivity 5.0
- SLC6A3 (solute carrier family 6 member 3): inhibitor; biochemical pActivity 5.08
- SLC6A4 (solute carrier family 6 member 4): inhibitor; biochemical pActivity 5.0
- SMN1 (survival of motor neuron 1, telomeric): biochemical pActivity 4.9
- TSHR (thyroid stimulating hormone receptor): biochemical pActivity 6.9

Compound: PHENELZINE
